# Uridine 5'-Triphosphate

Organism: Homo sapiens
Source: Probes & Drugs

Targets (8):
- IMPA1 (inositol monophosphatase 1): biochemical pActivity 4.55
- DRD2 (dopamine receptor D2): biochemical pActivity 5.42
- P2RY4 (pyrimidinergic receptor P2Y4): agonist, partial agonist; biochemical pActivity 6.3; cellular pActivity 7.0
- P2RY2 (purinergic receptor P2Y2): agonist, modulator; biochemical pActivity 8.1; cellular pActivity 6.97
- P2RY11 (purinergic receptor P2Y11): agonist; biochemical pActivity 5.2
- TSPO (translocator protein): biochemical pActivity 5.32
- P2RY6 (pyrimidinergic receptor P2Y6): agonist, partial agonist; biochemical pActivity 5.2; cellular pActivity 5.22
- DRD4 (dopamine receptor D4): biochemical pActivity 5.06
